Transcription factor: Irf6 (interferon regulatory factor 6)
Species: Mus musculus
Database: TFLink, small-scale evidence

Targets (1):
- Nectin4 (nectin cell adhesion molecule 4): inferred by curator [TRRUST]; PMID 29087512, 25387952
